Transcription factor: ZNF324B (zinc finger protein 324B)
Species: Homo sapiens
Database: ChEA3 tissue library, retina
Content: genes co-expressed with the factor in samples of this tissue

Co-expressed genes (300):
MCAT, SCO2, GMEB2, RTL10, ZNF324, TCFL5, GEMIN4, TTLL12, OGFR, RRP7A, EIF2S3, FTSJ1, ELAC2, SLX9, TOMM22, EIF4H, HAUS7, DHX34, RTEL1, BABAM1, TRABD, HMG20B, POLR3H, LENG9, ARHGEF18,
POLD1, TEKTIP1, RAB5IF, PSMG1, MID1IP1, PPAN, CH507-9B2.5, PRPF31, EXOSC5, WDR4, KDM5C, PSMA7, GRWD1, XRCC6, APEX2, LRRC45, SBF1, PIM3, FARSA, TRMT2A, GCDH, STX10, RRP1, TSEN34, TRPC4AP,
POLDIP2, PNKP, L3MBTL2, UBL4A, BCAT2, CENPB, SSR4P1, PES1, MFSD12, ZNF512B, ZXDB, CTDP1, HSD17B1P1, MRGBP, TRIM28, CARD10, NOL12, NXT1, PRR34, TLCD1, ZGPAT, GPKOW, PRPS2, MRM1, TSR1,
HSD17B10, COLGALT1, GLTPD2, ARFGAP1, CSTF1, SLC39A1, ADISSP, MYBBP1A, PPAN-P2RY11, MYC, CYB5B, CDPF1, TMEM102, RAD23A, U2AF2, CBX6, NT5C3B, ELK1, TP53TG5, MRM3, CHAD, SLC25A5, TNFSF9, RHOG, TIMM22,
RGS19, MRPL36, RLIM, EPHB4, PLEKHF1, ITPA, EBP, WRAP53, FBXO46, BLTP2, SLC35A2, KEAP1, MCIDAS, OGFOD3, ECHS1, THAP11, RP11-145E5.5, ZNF335, PHB1, CDK16, P2RX5, PIH1D1, TMEM238, SNRPD3, NME2,
EFTUD2, C17orf67, FTSJ3, AIFM1, CTB-50L17.10, BCL2L12, MVB12A, NANP, NR2C2AP, SENP3, HDHD5, SNRPA, SLC25A10, C19orf47, ZBTB7B, CSTF2, GUCD1, TMPRSS9, EOLA2, GTF2F1, CTU2, CSNK1G2, CCDC134, PRRG2, CD70,
MYO1E, SMARCD2, FGD1, ATAD3A, COASY, CBR1, LONP1, RBM10, RPA1, CHAF1A, NOSIP, LAGE3, CTU1, THAP7, CIMAP1B, POLRMT, PHF23, CMC4, NMT1, GLA, RTEL1-TNFRSF6B, RP1-169K13.3, KRT8P47, MCM5, PDXK,
DDX28, ICAM3, TAB1, FPGS, CLUH, ABCB7, SAE1, PPP6R2, PPP5C, QPCTL, GART, ZC3H7B, NUP62, TMEM250, USP9X, SLC25A1P5, RPL8, AXIN1, SSBP4, TUBGCP6, HIRA, ACSF2, RANGAP1, C19orf33, FECH,
PSMC4, EGLN2, NCAPH2, RPN2, EEF2, RFXANK, ZBTB45P2, TYK2, TEN1, PAF1, TRMT1, DVL2, TMEM106C, PPCDC, PRPS1, ZNF837, NCLN, TPRA1, AP1M2, FBXW4P1, ARRDC2, MAPK12, MCRIP2P1, TSPO, AFG3L2,
IFRD2, IKBKG, TMEM161A, SARS2, TST, HRCT1, MCM3AP, MRPS24, AC129492.1, ASB16, TBC1D9B, MAP2K2, RTN4R, ACP4, PACSIN3, AC000078.5, NAA10, CDYL2, XYLT2, RANBP1, CCDC137, ZDHHC7, DYNC2I2, TUFM, SLC16A13,
DAPK3, NAA20, ACADVL, HOXC10, MET, PHF5A, ADAT3, BIK, RPL18, DIDO1, RUVBL2, FAM199X, EXOC3, GAPDHS, AHCY, UNC45A, LONRF3, RPL13A, MTMR1, MAFG, YAP1, ARMC6, CTD-2583A14.10, EIF3G, STRN4,
MLX, PDCD2L, KCNN4, FAM50A, ASF1B, RAB34, RETSAT, TBC1D2, GCHFR, ZNF526, ZNF8-ERVK3-1, IMP3, KPTN, LRFN4, ZNF598, DUSP9, EIF3D, IRF2BP1, TLCD3A, GFER, DDA1, HCCS, COPA, PKN1, DUS3L
